congenital generalized lipodystrophy type 1
Rattus norvegicus, Alliance of Genome Resources disease annotations

A congenital generalized lipodystrophy that has material basis in an autosomal recessive mutation of AGPAT2 on chromosome 9q34.3.

Identifier: DOID:0111135
Synonyms: AGPAT2-related Brunzell syndrome; Berardinelli Seip congenital lipodystrophy type 1; BSCL1; CGL1
Parent terms: is a congenital generalized lipodystrophy
Evidence codes: IEA electronic annotation

Associated genes (1):
- Agpat2 (1-acylglycerol-3-phosphate O-acyltransferase 2): implicated via orthology, IEA based on AGPAT2 (Hsa), Agpat2 (Mmu)
